# ZNF823 human tf ARCHS4 coexpression

Organism: Homo sapiens
Source: Enrichr library ARCHS4 TFs Coexp
Set type: genes whose expression correlates most with the named gene across public RNA-seq samples
Resource: http://amp.pharm.mssm.edu/archs4

Genes (299):
ABRAXAS1, AC002553.4, AC004076.9, AC006153.3, AC018804.6, AC110615.1, AC144530.1, ADAM20, ADAM23, ADCY1, ADRA2A, AEBP2, AFTPH, AKAP9, AL365202.1, ANAPC10P1, ANGPTL1, ANGPTL5, ANKRD20A19P, ANKRD20A5P, ANKRD36C, APOO, ARMC8, ASB7, ASCC1,
ASXL3, ATOSA, ATP8A2P1, ATRX, B3GALT2, BBS10, BBS7, BDP1, BLID, BNIP3P9, BRAP, BRWD1, BTBD8, BTF3P12, C18orf54, C1orf56, C2CD4A, CALM2, CAMK4, CCDC148, CCDC158, CCDC171, CCSER1, CEP19, CEP95,
CES5A, CHL1, CLCN4, CLHC1, CLK1, CORO2B, CPNE8, CSNK1A1, CTC-512J14.5, CTD-2006C1.10, CTD-2026D20.3, CTTN, CTTNBP2NL, CUX2, CWC22, CWC27, DCAF12L2, DCD, DCTN4, DIABLO, DIRC3, DLGAP2, DMRTC2, DNAJC3, DNM1P51,
EED, EEF1E1-BLOC1S5, EFCAB5, EFCAB7, EIF1AD, EML4, ESD, FAM110B, FAM114A2, FAM151B, FAM76A, FAM86MP, FDXACB1, FMO4, FSAF1, FSBP, FYB2, FZD10, GAPDHP62, GDAP1, GEN1, GJA1P1, GLRB, GPRASP1, GSPT1,
GSTA4, GUSBP4, HLTF, ITFG1, ITSN1, KANSL1L, KDM6A, KLHL20, KPNA3, LANCL3, LDHAP4, LECT2, LHFPL3, LINS1, LL0XNC01-116E7.4, LRRC37A14P, LSM12, LSM3P5, LUM, MAK, MDM4, MEIOC, MGP, MIEN1, MMS22L,
MON1B, MORF4L1, MOSMO, MROH3P, MRPL1, MSANTD3-TMEFF1, MT1XP1, MTCYBP3, N4BP2L2, NEMF, NF1, NHSL1, NKRF, NPM1P33, NPSR1, NSD3, NUDCD1, NUTF2, OCLN, OR1J1, OR7E59P, PAIP1, PALS2, PAXIP1, PCDHB7,
PCGF3, PDZD9, PES1P2, PHACTR2, PHACTR3, PHAX, PIGHP1, PIK3C2A, PIP, PLEKHA5, PLPP5, PLPPR5, POLR2B, PPP2R5E, PRR13P2, PSMB3, PSMB5, PSMC1P10, PSMD8P1, PTCD3, PTPN3, RAB11A, RAB18, RAB33B, RAD17P1,
RARB, RBFA, RCHY1, REDIC1, RGL1, RGPD6, RGS7BP, RNF139, RP11-109N23.5, RP11-123C21.2, RP11-153M3.1, RP11-155G14.5, RP11-15J10.8, RP11-168A11.4, RP11-16E23.4, RP11-235E17.5, RP11-268I9.1, RP11-386I23.1, RP11-402P6.15, RP11-434I12.5, RP11-460G11.2, RP11-490K7.4, RP11-631M6.2, RP11-641C17.3, RP11-694I15.7,
RP11-697N18.3, RP11-755J8.1, RP11-849F2.7, RP4-635E18.9, RP5-1000K24.2, RP5-1163L11.2, RPL21P119, RPL23AP34, RPL31P52, RPL7P18, RWDD2A, RYBP, SAMD8, SAR1A, SATB2, SCOC, SCUBE1, SCUBE3, SENP1, SENP7, SERHL2, SETD2, SFXN1, SH3GL1P1, SHANK2,
SIGLEC8, SKIC3, SLC16A4, SLC30A4, SLC35G2, SLC44A5, SLC5A8, SLIRP-OT1, SNX24, SPDYA, SPDYE8, SRPRB, SRSF3, SRSF6, STMN1, STXBP4, SYNC, TAL2, TAS2R64P, TBC1D24, TBCK, TBL1XR1, TBP, TCP10L, TENM4,
THAP12P9, TIAM2, TMSB15B, TRIM52, TRMT11, TRMT9B, TRPC1, TRPV1, TSC1, TTC14, TTLL11, TUBB4BP2, UBA6, ULK2, USP48, VCAN, VPS8, WEE1, ZBTB34, ZBTB43, ZDHHC8BP, ZFR, ZFX, ZFYVE9, ZNF124,
ZNF140, ZNF148, ZNF160, ZNF17, ZNF181, ZNF197, ZNF211, ZNF271P, ZNF300, ZNF382, ZNF44, ZNF440, ZNF470, ZNF529, ZNF596, ZNF648, ZNF662, ZNF675, ZNF678, ZNF700, ZNF826P, ZNF83, ZNF84, ZNF878
